Disease: dystonia 25
Species: Rattus norvegicus
Database: Rat Genome Database disease ontology annotations
Description: A multifocal dystonia that is characterized by cervical, laryngeal and hand-forearm dystonia, and has material basis in autosomal dominant inheritance of heterozygous mutation in the GNAL gene on chromosome 18p11.
Identifier: DOID:0090055
Synonyms: DYT25
Parent terms: is a autosomal dominant disease; is a multifocal dystonia
Evidence codes: ISO sequence orthology

Genes annotated directly (1):
- Gnal (G protein subunit alpha L): ISO from OMIM; ISO from ClinVar PMID:23222958
